Organism: Candida parapsilosis CDC317
Source: Gene Ontology annotations
Aspect: molecular function
Evidence codes: ISM sequence model

Genes annotated directly (1):
- tS(CGA)1: enables, ISM PMID:9023104

GO term: UCG codon-amino acid adaptor activity
A triplet codon-amino acid adaptor activity that recognizes a UCG codon.
Identifier: GO:0033408
Synonyms: TCG codon-amino acid adaptor activity
Parent terms: is a triplet codon-amino acid adaptor activity
